Organism: Homo sapiens
Source: TransmiR v3, ChIP-seq

Level 1: binding at a predicted promoter (2):
- hsa-mir-371b
- hsa-mir-4530

Level 2: binding at a promoter supported by high-throughput data (7):
hsa-mir-150, hsa-mir-324, hsa-mir-4482, hsa-mir-4485, hsa-mir-4512, hsa-mir-6079, hsa-mir-937

Transcription factor: FXR1 (FMR1 autosomal homolog 1)
